MRPS10 (Homo sapiens): relations recorded in curated interaction databases

MRPS10 interacts with ABT1 (BioGRID) [PMID 33961781]; ACAD9 (BioGRID) [PMID 32877691]; AMOT (IntAct/BioGRID) [PMID 24981860]; AMOTL1 (BioGRID) [PMID 24981860]; APOBEC3D (BioGRID) [PMID 33961781]; ARMC8 (BioGRID) [PMID 29911972]; ATAD3A (IntAct) [PMID 22453275]; ATAD3B (IntAct) [PMID 22453275]; AUH (BioGRID) [PMID 32877691]; AURKAIP1 (IntAct/BioGRID) [PMID 28514442, 29568061, 32737313, 33961781]; BAG3 (BioGRID) [PMID 23824909]; BAP1 (BioGRID) [PMID 35446349]; BAZ1B (BioGRID) [PMID 24981860]; BCAR1 (BioGRID) [PMID 33001583]; C1QBP (BioGRID) [PMID 22904065, 32877691]; C8orf82 (BioGRID) [PMID 32877691]; CBX6 (BioGRID) [PMID 33961781]; CCDC90B (BioGRID) [PMID 32877691]; CDC14B (BioGRID) [PMID 27432908]; CFTR (IntAct) [PMID 36012204]; CHCHD1 (IntAct/BioGRID) [PMID 32737313, 32877691]; CISD3 (BioGRID) [PMID 27499296]; CLPP (BioGRID) [PMID 32628020]; COX15 (BioGRID) [PMID 32877691]; CRYZ (BioGRID) [PMID 32877691].
MRPS10 interacts with CS (BioGRID) [PMID 32877691]; CTCF (BioGRID) [PMID 35271311]; CUL9 (BioGRID) [PMID 31343991]; DAP3 (IntAct/BioGRID) [PMID 24981860, 26186194, 28514442, 32737313, 33961781]; DDRGK1 (BioGRID) [PMID 32807901]; DHX30 (BioGRID) [PMID 32877691]; DNAJC15 (BioGRID) [PMID 33957083]; DNAJC19 (BioGRID) [PMID 33957083]; DPF2 (BioGRID) [PMID 28533407]; DUSP11 (BioGRID) [PMID 27432908]; E4F1 (BioGRID) [PMID 33961781]; EFTUD2 (BioGRID) [PMID 28515276]; ELAVL1 (BioGRID) [PMID 19322201]; ERAL1 (BioGRID) [PMID 33961781]; EXD2 (BioGRID) [PMID 32877691]; FASTKD2 (BioGRID) [PMID 32877691]; FASTKD3 (BioGRID) [PMID 32877691]; FASTKD5 (BioGRID) [PMID 32877691]; FHIP2B (IntAct) [PMID 34882091]; FOXA1 (BioGRID) [PMID 30572598]; GADD45GIP1 (IntAct) [PMID 32737313]; GATD3 (BioGRID) [PMID 32877691]; GFM1 (IntAct/BioGRID) [PMID 32737313, 32877691]; GFM2 (BioGRID) [PMID 32877691]; GLI4 (BioGRID) [PMID 33961781].
MRPS10 interacts with GRB7 (IntAct/BioGRID) [PMID 31980649]; GRSF1 (BioGRID) [PMID 29395067, 32877691]; H1-3 (BioGRID) [PMID 24981860]; H1-7 (BioGRID) [PMID 33961781]; H2AC11 (BioGRID) [PMID 33961781]; H2AC13 (BioGRID) [PMID 33961781]; H2AC15 (BioGRID) [PMID 33961781]; H2AC16 (BioGRID) [PMID 33961781]; H2AC17 (BioGRID) [PMID 33961781]; HABP4 (BioGRID) [PMID 28695742]; HIF1AN (IntAct) [PMID 29426014]; HINT2 (BioGRID) [PMID 32877691]; HNRNPA1 (BioGRID) [PMID 26186194]; HNRNPL (BioGRID) [PMID 35271311]; HNRNPU (BioGRID) [PMID 33961781]; HSCB (BioGRID) [PMID 33957083]; HSPD1 (IntAct/BioGRID) [PMID 29568061]; IGF2BP1 (BioGRID) [PMID 35271311]; ILF3 (BioGRID) [PMID 22939629]; IMMP2L (IntAct/BioGRID) [PMID 31617661]; ITFG1 (BioGRID) [PMID 25437307]; KIF14 (BioGRID) [PMID 31586073]; KIFC1 (BioGRID) [PMID 24981860]; KLF12 (IntAct/BioGRID) [PMID 35140242]; KRR1 (BioGRID) [PMID 24981860].
MRPS10 interacts with L1TD1 (IntAct) [PMID 25702638]; LARP7 (BioGRID) [PMID 26725010]; LIN28A (BioGRID) [PMID 33961781]; LONP1 (BioGRID) [PMID 32877691]; LRPPRC (BioGRID) [PMID 32877691]; LRRK2 (IntAct) [PMID 31046837]; MAFB (BioGRID) [PMID 31822558]; MAP4K3 (BioGRID) [PMID 32640226]; MAST1 (IntAct/BioGRID) [PMID 32707033]; MCAT (BioGRID) [PMID 33961781]; MCU (BioGRID) [PMID 32877691]; MCUB (BioGRID) [PMID 32877691]; MCUR1 (BioGRID) [PMID 32877691]; MDH2 (BioGRID) [PMID 32877691]; MEPCE (BioGRID) [PMID 29845934]; METTL15 (BioGRID) [PMID 32877691]; METTL17 (BioGRID) [PMID 32877691]; MOV10 (BioGRID) [PMID 22658674, 22939629]; MRPL10 (IntAct/DIP) [PMID 22003127, 32737313]; MRPL11 (IntAct/BioGRID) [PMID 32737313, 32877691]; MRPL12 (IntAct/DIP) [PMID 22003127, 32737313]; MRPL13 (IntAct) [PMID 32737313]; MRPL14 (IntAct/BioGRID) [PMID 22939629, 32737313]; MRPL15 (IntAct) [PMID 32737313]; MRPL16 (IntAct) [PMID 32737313].
MRPS10 interacts with MRPL17 (IntAct) [PMID 32737313]; MRPL18 (BioGRID) [PMID 33961781]; MRPL19 (IntAct) [PMID 32737313]; MRPL2 (IntAct/BioGRID) [PMID 32737313, 33961781]; MRPL20 (IntAct) [PMID 32737313]; MRPL21 (IntAct) [PMID 32737313]; MRPL23 (IntAct/BioGRID) [PMID 22939629, 32737313]; MRPL24 (IntAct/BioGRID) [PMID 26344197, 32737313]; MRPL27 (IntAct) [PMID 32737313]; MRPL28 (IntAct) [PMID 32737313]; MRPL3 (IntAct) [PMID 32737313]; MRPL30 (IntAct) [PMID 32737313]; MRPL32 (IntAct) [PMID 32737313]; MRPL33 (IntAct) [PMID 32737313]; MRPL34 (IntAct) [PMID 32737313]; MRPL35 (IntAct) [PMID 32737313]; MRPL36 (IntAct) [PMID 32737313]; MRPL37 (IntAct/DIP) [PMID 22003127, 32737313]; MRPL38 (IntAct) [PMID 32737313]; MRPL39 (IntAct) [PMID 32737313]; MRPL4 (IntAct) [PMID 32737313]; MRPL40 (IntAct) [PMID 32737313]; MRPL41 (IntAct) [PMID 32737313]; MRPL42 (IntAct) [PMID 32737313]; MRPL43 (IntAct) [PMID 32737313].
MRPS10 interacts with MRPL44 (IntAct) [PMID 32737313]; MRPL45 (IntAct/DIP) [PMID 22003127, 32737313]; MRPL46 (IntAct) [PMID 32737313]; MRPL47 (IntAct) [PMID 32737313]; MRPL48 (IntAct) [PMID 32737313]; MRPL49 (IntAct) [PMID 32737313]; MRPL50 (IntAct) [PMID 32737313]; MRPL51 (IntAct) [PMID 32737313]; MRPL53 (IntAct) [PMID 32737313]; MRPL54 (IntAct) [PMID 32737313]; MRPL55 (IntAct) [PMID 32737313]; MRPL57 (IntAct) [PMID 32737313]; MRPL58 (IntAct/BioGRID) [PMID 20186120, 32737313, 32877691]; MRPL9 (IntAct) [PMID 32737313]; MRPS11 (IntAct/BioGRID) [PMID 28514442, 32737313, 33961781]; MRPS12 (IntAct/BioGRID) [PMID 32737313, 32877691]; MRPS14 (IntAct/BioGRID) [PMID 22939629, 24981860, 32737313]; MRPS15 (IntAct/BioGRID) [PMID 28514442, 32737313, 33961781]; MRPS16 (IntAct) [PMID 32737313]; MRPS17 (IntAct/BioGRID) [PMID 32737313, 33961781]; MRPS18A (IntAct) [PMID 32737313]; MRPS18B (IntAct/DIP/BioGRID) [PMID 22003127, 32737313, 33961781]; MRPS18C (IntAct/BioGRID) [PMID 32737313, 33961781]; MRPS2 (IntAct/BioGRID) [PMID 24981860, 32737313, 33961781]; MRPS21 (IntAct) [PMID 32737313].
MRPS10 interacts with MRPS22 (IntAct) [PMID 32737313]; MRPS23 (IntAct/BioGRID) [PMID 24981860, 32737313, 33961781]; MRPS24 (IntAct/BioGRID) [PMID 24981860, 32737313, 33961781]; MRPS25 (IntAct/BioGRID) [PMID 32737313, 33961781]; MRPS26 (IntAct/BioGRID) [PMID 32737313, 32877691, 33961781]; MRPS27 (IntAct/DIP/BioGRID) [PMID 22003127, 28514442, 32737313, 33961781]; MRPS28 (IntAct/BioGRID) [PMID 24981860, 32737313]; MRPS30 (IntAct) [PMID 32737313]; MRPS31 (IntAct/BioGRID) [PMID 26186194, 28514442, 32737313, 33961781]; MRPS33 (IntAct) [PMID 32737313]; MRPS34 (IntAct/BioGRID) [PMID 28514442, 32737313, 33961781]; MRPS35 (IntAct) [PMID 32737313]; MRPS5 (IntAct/BioGRID) [PMID 22939629, 32737313]; MRPS6 (IntAct/BioGRID) [PMID 32737313, 33961781]; MRPS7 (IntAct/BioGRID) [PMID 24981860, 32737313, 33961781]; MRPS9 (IntAct/BioGRID) [PMID 32737313, 33961781]; MRRF (BioGRID) [PMID 32877691]; MTERF3 (BioGRID) [PMID 32877691]; MTFMT (BioGRID) [PMID 32877691]; MTG1 (BioGRID) [PMID 32877691]; MTG2 (BioGRID) [PMID 32877691]; MTIF2 (BioGRID) [PMID 32877691]; MTIF3 (BioGRID) [PMID 32877691]; MTNAP1 (BioGRID) [PMID 32877691]; MTRES1 (BioGRID) [PMID 32877691].
MRPS10 interacts with MTRF1 (BioGRID) [PMID 32877691]; MTRF1L (BioGRID) [PMID 32877691]; MTRFR (BioGRID) [PMID 32877691]; MYC (BioGRID) [PMID 35013218]; MYCN (BioGRID) [PMID 35013218]; NDUFS3 (BioGRID) [PMID 27499296]; NEIL1 (BioGRID) [PMID 33961781]; NGRN (BioGRID) [PMID 32877691]; NOL12 (BioGRID) [PMID 26186194]; NOP53 (BioGRID) [PMID 33961781]; NR2C2 (BioGRID) [PMID 30463901]; NXF1 (BioGRID) [PMID 22658674]; OTC (BioGRID) [PMID 32877691]; OTULIN (BioGRID) [PMID 36398858]; PDK1 (IntAct/BioGRID) [PMID 29568061]; PHLDA3 (IntAct) [PMID 17353931]; PLEKHA4 (BioGRID) [PMID 31091453]; PMPCA (BioGRID) [PMID 32877691]; PMPCB (BioGRID) [PMID 32877691]; POU5F1 (BioGRID) [PMID 26687479]; PPAN (BioGRID) [PMID 33961781]; PRKCI (IntAct/BioGRID) [PMID 31980649]; PRR3 (BioGRID) [PMID 33961781]; PTCD3 (IntAct) [PMID 32737313]; RAF1 (BioGRID) [PMID 36244648].
MRPS10 interacts with RBM39 (BioGRID) [PMID 35271311]; RBM42 (BioGRID) [PMID 35271311]; RBMS2 (BioGRID) [PMID 33961781]; RC3H1 (BioGRID) [PMID 30209976]; RC3H2 (BioGRID) [PMID 30209976]; RECQL4 (BioGRID) [PMID 29229926]; REPIN1 (BioGRID) [PMID 24981860]; REXO4 (BioGRID) [PMID 24981860]; RHOG (BioGRID) [PMID 31871319]; RMND1 (BioGRID) [PMID 32877691]; RPL10 (BioGRID) [PMID 33961781]; RPL11 (BioGRID) [PMID 26344197]; RPL13 (BioGRID) [PMID 33961781]; RPL18 (IntAct/BioGRID) [PMID 28514442, 33961781]; RPL19 (BioGRID) [PMID 33961781]; RPL23A (BioGRID) [PMID 26344197, 33961781]; RPL26 (BioGRID) [PMID 33961781]; RPL35 (BioGRID) [PMID 24981860, 33961781]; RPL36AL (BioGRID) [PMID 33961781]; RPL4 (BioGRID) [PMID 33961781]; RPL6 (BioGRID) [PMID 33961781]; RPL7L1 (BioGRID) [PMID 24981860]; RPL9 (BioGRID) [PMID 22939629]; RPL9P7 (BioGRID) [PMID 22939629]; RPL9P8 (BioGRID) [PMID 22939629].
MRPS10 interacts with RPS18 (BioGRID) [PMID 26344197]; RPS2 (BioGRID) [PMID 26344197]; RPS5 (BioGRID) [PMID 26344197]; RPS6 (IntAct/BioGRID) [PMID 29568061, 33961781]; RPS9 (BioGRID) [PMID 33961781]; RPUSD3 (BioGRID) [PMID 32877691]; RPUSD4 (BioGRID) [PMID 32877691]; RXRB (IntAct/BioGRID) [PMID 26496610]; SDHB (BioGRID) [PMID 22939629]; SERBP1 (BioGRID) [PMID 28695742]; SET (IntAct/BioGRID) [PMID 24981860]; SHMT2 (BioGRID) [PMID 22658674]; SLIRP (BioGRID) [PMID 32877691]; SNRNP70 (IntAct/BioGRID) [PMID 28514442, 29802200, 33961781]; SNRPA (BioGRID) [PMID 35271311]; SRP14 (BioGRID) [PMID 33961781]; SRSF3 (BioGRID) [PMID 33961781]; SRSF4 (BioGRID) [PMID 33961781]; SRSF5 (BioGRID) [PMID 33961781]; SRSF7 (BioGRID) [PMID 33961781]; SSBP1 (IntAct/BioGRID) [PMID 22453275, 32877691]; TACO1 (BioGRID) [PMID 32877691]; TBRG4 (BioGRID) [PMID 32877691]; TCF7L2 (IntAct/BioGRID) [PMID 30833792]; TEFM (BioGRID) [PMID 32877691].
MRPS10 interacts with TFAM (IntAct/BioGRID) [PMID 22453275, 24981860, 32877691]; TLX2 (IntAct/BioGRID) [PMID 35140242]; TMEM70 (BioGRID) [PMID 32877691]; TRA2A (IntAct/BioGRID) [PMID 26186194, 28514442, 33961781]; TRIM28 (BioGRID) [PMID 29955894]; TRMT10B (IntAct/BioGRID) [PMID 26186194, 28514442, 33961781]; TRMT61B (IntAct/BioGRID) [PMID 29568061]; TRUB2 (BioGRID) [PMID 32877691]; TSFM (BioGRID) [PMID 32877691]; TUFM (BioGRID) [PMID 22939629, 32877691]; VWA8 (BioGRID) [PMID 32877691]; WDR46 (BioGRID) [PMID 24981860]; XRN2 (BioGRID) [PMID 15231747, 29395067]; YBX1 (BioGRID) [PMID 33961781]; ZBTB48 (IntAct/BioGRID) [PMID 28514442, 33961781]; ZC3H3 (IntAct/BioGRID) [PMID 26186194, 28514442, 33961781]; ZC3HAV1 (BioGRID) [PMID 29395067]; ZNF17 (BioGRID) [PMID 33961781]; ZNF346 (BioGRID) [PMID 33961781]; ZNF460 (BioGRID) [PMID 33961781]; ZNF512 (BioGRID) [PMID 24981860]; ZNF574 (BioGRID) [PMID 33961781]; ZNF707 (IntAct/BioGRID) [PMID 26186194, 28514442, 33961781]; ZNF777 (BioGRID) [PMID 33961781]; ZRANB1 (BioGRID) [PMID 35944360].
MRPS10 is in a complex with AURKAIP1 (IntAct) [PMID 14681455, 25838379, 26789594, 27023846]; CHCHD1 (IntAct) [PMID 14681455, 25838379, 26789594, 27023846]; DAP3 (IntAct/CORUM) [PMID 14681386, 14681455, 25838379, 26789594, 27023846]; KGD4 (CORUM) [PMID 14681386]; LACTB (CORUM) [PMID 14681386]; MRPL1 (CORUM) [PMID 14681386]; MRPL10 (CORUM) [PMID 14681386]; MRPL11 (CORUM) [PMID 14681386]; MRPL12 (CORUM) [PMID 14681386]; MRPL13 (CORUM) [PMID 14681386]; MRPL14 (CORUM) [PMID 14681386]; MRPL15 (CORUM) [PMID 14681386]; MRPL16 (CORUM) [PMID 14681386]; MRPL17 (CORUM) [PMID 14681386]; MRPL18 (CORUM) [PMID 14681386]; MRPL19 (CORUM) [PMID 14681386]; MRPL2 (CORUM) [PMID 14681386]; MRPL20 (CORUM) [PMID 14681386]; MRPL21 (CORUM) [PMID 14681386]; MRPL22 (CORUM) [PMID 14681386]; MRPL23 (CORUM) [PMID 14681386]; MRPL24 (CORUM) [PMID 14681386]; MRPL27 (CORUM) [PMID 14681386]; MRPL28 (CORUM) [PMID 14681386]; MRPL3 (CORUM) [PMID 14681386].
MRPS10 is in a complex with MRPL30 (CORUM) [PMID 14681386]; MRPL32 (CORUM) [PMID 14681386]; MRPL33 (CORUM) [PMID 14681386]; MRPL34 (CORUM) [PMID 14681386]; MRPL35 (CORUM) [PMID 14681386]; MRPL36 (CORUM) [PMID 14681386]; MRPL37 (CORUM) [PMID 14681386]; MRPL38 (CORUM) [PMID 14681386]; MRPL39 (CORUM) [PMID 14681386]; MRPL4 (CORUM) [PMID 14681386]; MRPL40 (CORUM) [PMID 14681386]; MRPL41 (CORUM) [PMID 14681386]; MRPL42 (CORUM) [PMID 14681386]; MRPL43 (CORUM) [PMID 14681386]; MRPL44 (CORUM) [PMID 14681386]; MRPL45 (CORUM) [PMID 14681386]; MRPL46 (CORUM) [PMID 14681386]; MRPL47 (CORUM) [PMID 14681386]; MRPL48 (CORUM) [PMID 14681386]; MRPL49 (CORUM) [PMID 14681386]; MRPL50 (CORUM) [PMID 14681386]; MRPL51 (CORUM) [PMID 14681386]; MRPL52 (CORUM) [PMID 14681386]; MRPL53 (CORUM) [PMID 14681386]; MRPL54 (CORUM) [PMID 14681386].
MRPS10 is in a complex with MRPL55 (CORUM) [PMID 14681386]; MRPL9 (CORUM) [PMID 14681386]; MRPS11 (IntAct/CORUM) [PMID 14681386, 14681455, 25838379, 26789594, 27023846]; MRPS12 (IntAct/CORUM) [PMID 14681386, 14681455, 25838379, 26789594, 27023846]; MRPS14 (IntAct/CORUM) [PMID 14681386, 14681455, 25838379, 26789594, 27023846]; MRPS15 (IntAct/CORUM) [PMID 14681386, 14681455, 25838379, 26789594, 27023846]; MRPS16 (IntAct/CORUM) [PMID 14681386, 14681455, 25838379, 26789594, 27023846]; MRPS17 (IntAct/CORUM) [PMID 14681386, 14681455, 25838379, 26789594, 27023846]; MRPS18A (CORUM) [PMID 14681386]; MRPS18B (IntAct/CORUM) [PMID 14681386, 14681455, 25838379, 26789594, 27023846]; MRPS18C (IntAct/CORUM) [PMID 14681386, 14681455, 25838379, 26789594, 27023846]; MRPS2 (IntAct/CORUM) [PMID 14681386, 14681455, 25838379, 26789594, 27023846]; MRPS21 (IntAct/CORUM) [PMID 14681386, 14681455, 25838379, 26789594, 27023846]; MRPS22 (IntAct/CORUM) [PMID 14681386, 14681455, 25838379, 26789594, 27023846]; MRPS23 (IntAct/CORUM) [PMID 14681386, 14681455, 25838379, 26789594, 27023846]; MRPS24 (IntAct/CORUM) [PMID 14681386, 14681455, 25838379, 26789594, 27023846]; MRPS25 (IntAct/CORUM) [PMID 14681386, 14681455, 25838379, 26789594, 27023846]; MRPS26 (IntAct/CORUM) [PMID 14681386, 14681455, 25838379, 26789594, 27023846]; MRPS27 (IntAct/CORUM) [PMID 14681386, 14681455, 25838379, 26789594, 27023846]; MRPS28 (IntAct/CORUM) [PMID 14681386, 14681455, 25838379, 26789594, 27023846]; MRPS30 (CORUM) [PMID 14681386]; MRPS31 (IntAct/CORUM) [PMID 14681386, 14681455, 25838379, 26789594, 27023846]; MRPS33 (IntAct/CORUM) [PMID 14681386, 14681455, 25838379, 26789594, 27023846]; MRPS34 (IntAct/CORUM) [PMID 14681386, 14681455, 25838379, 26789594, 27023846]; MRPS35 (IntAct/CORUM) [PMID 14681386, 14681455, 25838379, 26789594, 27023846].
MRPS10 is in a complex with MRPS5 (IntAct/CORUM) [PMID 14681386, 14681455, 25838379, 26789594, 27023846]; MRPS6 (IntAct/CORUM) [PMID 14681386, 14681455, 25838379, 26789594, 27023846]; MRPS7 (IntAct/CORUM) [PMID 14681386, 14681455, 25838379, 26789594, 27023846]; MRPS9 (IntAct/CORUM) [PMID 14681386, 14681455, 25838379, 26789594, 27023846]; PTCD3 (IntAct) [PMID 14681455, 25838379, 26789594, 27023846].